Organism: Homo sapiens
Source: Harmonizome dataset GeneSigDB Published Gene Signatures
Set type: PubMedID
Association: gene-PubMedID associations by PubMedID of publication reporting gene signature
Measurement: association by data aggregation

Genes (9):
- UGT8 (UDP glycosyltransferase 8)
- SOD2 (superoxide dismutase 2)
- PRDX1 (peroxiredoxin 1)
- CAT (catalase)
- EMCN (endomucin)
- TXNDC5 (thioredoxin domain containing 5)
- LTF (lactotransferrin)
- MGST1 (microsomal glutathione S-transferase 1)
- SELENOP (selenoprotein P)

Set: 19286929-SuppTable2b
Study: PMID:19286929
Link: http://genesigdb.org/genesigdb/signaturedetail.jsp?signatureId=19286929-SuppTable2b
